Organism: Mus musculus (genes given as human orthologs)
Source: Harmonizome dataset MPO Gene-Phenotype Associations
Set type: phenotype
Association: gene-phenotype associations from phenotyping studies of knockout mice
Measurement: association by various assays depending on phenotype

Genes (10):
- BARHL2 (BarH like homeobox 2)
- BMP4 (bone morphogenetic protein 4)
- CCND1 (cyclin D1)
- FST (follistatin)
- HR (HR lysine demethylase and nuclear receptor corepressor)
- LAMA1 (laminin subunit alpha 1)
- OPA3 (outer mitochondrial membrane lipid metabolism regulator OPA3)
- PAX2 (paired box 2)
- POU4F2 (POU class 4 homeobox 2)
- RPL24 (ribosomal protein L24)

Gene list: thin retinal ganglion layer
reduced thickness of the innermost nuclear layer of the retina, which contains neurons that project axons through the optic nerve to the brain (Mammalian Phenotype Ontology, MP_0008507)
Link: http://www.informatics.jax.org/searches/Phat.cgi?id=MP:0008507
